Organism: Homo sapiens
Source: Human Reference Atlas ASCT+B tables
Organ: peripheral nervous system
References: Chen (2023) https://doi.org/10.1016/j.jcmgh.2023.06.010; https://doi.org/10.1016/j.jcmgh.2023.06.010; Brehmer (2021) http://dx.doi.org/10.1007/s00418-021-02002-y; http://dx.doi.org/10.1007/s00418-021-02002-y

Protein markers (1):
CHAT

Cell type: myenteric ganglion ChAT neuron, peripheral nervous system
Located in: Myenteric ganglion of small intestine
